Organism: Homo sapiens
Source: Enrichr library DisGeNET
Set type: genes associated with a disease
Resource: https://www.disgenet.org

Genes (27):
- EDN1 (endothelin 1)
- PIK3CG (phosphatidylinositol-4,5-bisphosphate 3-kinase catalytic subunit gamma)
- APOA1 (apolipoprotein A1)
- CDKN2A (cyclin dependent kinase inhibitor 2A)
- CSF2 (colony stimulating factor 2)
- CDKN3 (cyclin dependent kinase inhibitor 3)
- TYR (tyrosinase)
- TNF (tumor necrosis factor)
- BCL2 (BCL2 apoptosis regulator)
- AR (androgen receptor)
- AKT1 (AKT serine/threonine kinase 1)
- SLC2A1 (solute carrier family 2 member 1)
- TEP1 (telomerase associated protein 1)
- PTTG1 (PTTG1 regulator of sister chromatid separation, securin)
- H2AX (H2A.X variant histone)
- IL2 (interleukin 2)
- TP53 (tumor protein p53)
- PIK3CD (phosphatidylinositol-4,5-bisphosphate 3-kinase catalytic subunit delta)
- NTRK1 (neurotrophic receptor tyrosine kinase 1)
- TP63 (tumor protein p63)
- FGF3 (fibroblast growth factor 3)
- PIK3CB (phosphatidylinositol-4,5-bisphosphate 3-kinase catalytic subunit beta)
- FOXN1 (forkhead box N1)
- APC (APC regulator of Wnt signaling pathway)
- APOE (apolipoprotein E)
- FGFR3 (fibroblast growth factor receptor 3)
- PIK3CA (phosphatidylinositol-4,5-bisphosphate 3-kinase catalytic subunit alpha)

Gene list: Seborrheic keratosis
